GO term: forebrain morphogenesis
Species: Sus scrofa
Database: Gene Ontology annotations
Description: The process in which the anatomical structures of the forebrain are generated and organized. The forebrain is the anterior of the three primary divisions of the developing chordate brain or the corresponding part of the adult brain (in vertebrates, includes especially the cerebral hemispheres, the thalamus, and the hypothalamus and especially in higher vertebrates is the main control center for sensory and associative information processing, visceral functions, and voluntary motor functions).
Identifier: GO:0048853
Synonyms: prosencephalon morphogenesis
Parent terms: is a anatomical structure morphogenesis; part of forebrain development; part of brain morphogenesis
Aspect: biological process
Evidence codes: IEA electronic annotation

Genes annotated directly (1):
- SMO (smoothened, frizzled class receptor): involved in, IEA
